GO term: selenocysteine incorporation
Species: Macaca mulatta
Database: Gene Ontology annotations
Description: The incorporation of selenocysteine into a peptide; uses a special tRNA that recognizes the UGA codon as selenocysteine, rather than as a termination codon. Selenocysteine is synthesized from serine before its incorporation; it is not a posttranslational modification of peptidyl-cysteine.
Identifier: GO:0001514
Parent terms: is a translational readthrough
Aspect: biological process
Evidence codes: IBA biological aspect of ancestor; IEA electronic annotation

Genes annotated directly (6):
- EEFSEC (eukaryotic elongation factor, selenocysteine-tRNA specific): involved in, IEA; IBA
- SARS1 (seryl-tRNA synthetase 1): involved in, IEA
- SECISBP2 (SECIS binding protein 2): involved in, IEA; IBA
- SECISBP2L (SECIS binding protein 2 like): involved in, IEA
- SEPSECS (Sep (O-phosphoserine) tRNA:Sec (selenocysteine) tRNA synthase): involved in, IBA; IEA
- TRNAU1AP (tRNA selenocysteine 1 associated protein 1): involved in, IBA; IEA
